GO term: protein to membrane docking
Species: Bos taurus
Database: Gene Ontology annotations
Description: The initial attachment of a protein to a target membrane, mediated by a proteins protruding from the target membrane. Docking requires only that the proteins come close enough to interact and adhere.
Identifier: GO:0022615
Synonyms: protein-membrane docking
Parent terms: is a membrane docking
Aspect: biological process
Evidence codes: IEA electronic annotation; ISS sequence or structural similarity

Genes annotated directly (2):
- PEX26 (peroxisomal biogenesis factor 26): involved in, IEA
- SNX3 (sorting nexin 3): involved in, ISS
